Organism: Bos taurus
Source: Gene Ontology annotations
Aspect: biological process
Evidence codes: IBA biological aspect of ancestor

Genes annotated directly (2):
- FXR2 (FMR1 autosomal homolog 2): involved in, IBA
- FXR1 (FMR1 autosomal homolog 1): involved in, IBA

GO term: regulation of translation at presynapse, modulating synaptic transmission
Any process that modulates synaptic transmission by regulating translation occurring at the presynapse.
Identifier: GO:0099577
Parent terms: is a presynaptic modulation of chemical synaptic transmission; is a regulation of translation at synapse, modulating synaptic transmission; is a regulation of translation at presynapse
